# GOCC_CAJAL_BODY

Organism: Homo sapiens
Source: MSigDB 2026.2.Hs, GO cellular component

Cajal body

Members (64):
- ZNF473 (zinc finger protein 473)
- DDX42 (DEAD-box helicase 42)
- PRPF3 (pre-mRNA processing factor 3)
- U2AF1 (U2 small nuclear RNA auxiliary factor 1)
- ZPR1 (ZPR1 zinc finger)
- USH1G (USH1 protein network component sans)
- SCARNA17 (small Cajal body-specific RNA 17)
- SMN1 (survival of motor neuron 1, telomeric)
- EAF1 (ELL associated factor 1)
- DDX46 (DEAD-box helicase 46)
- NOP10 (NOP10 ribonucleoprotein)
- OIP5 (Opa interacting protein 5)
- GAR1 (GAR1 ribonucleoprotein)
- ICE2 (interactor of little elongation complex ELL subunit 2)
- TGS1 (trimethylguanosine synthase 1)
- AK6 (adenylate kinase 6)
- EWSR1 (EWS RNA binding protein 1)
- NOP58 (NOP58 ribonucleoprotein)
- HSPB7 (heat shock protein family B (small) member 7)
- ELL (elongation factor for RNA polymerase II)
- GARIN3 (golgi associated RAB2 interactor family member 3)
- SNRPC (small nuclear ribonucleoprotein polypeptide C)
- FMR1 (fragile X messenger ribonucleoprotein 1)
- TRIM22 (tripartite motif containing 22)
- TOE1 (target of EGR1, exonuclease)
- SART1 (spliceosome associated factor 1, recruiter of U4/U6.U5 tri-snRNP)
- LSG1 (large 60S subunit nuclear export GTPase 1)
- USPL1 (ubiquitin specific peptidase like 1)
- HABP4 (hyaluronan binding protein 4)
- SNHG10 (small nucleolar RNA host gene 10)
- SART3 (spliceosome associated factor 3, U4/U6 recycling protein)
- SCARNA5 (small Cajal body-specific RNA 5)
- GEMIN4 (gem nuclear organelle associated protein 4)
- UBL5 (ubiquitin like 5)
- FBLL1 (fibrillarin like rRNA 2'-O-methyltransferase 1)
- HINFP (histone H4 transcription factor)
- ANGEL2 (angel homolog 2)
- EFTUD2 (elongation factor Tu GTP binding domain containing 2)
- CDK2 (cyclin dependent kinase 2)
- XPO1 (exportin 1)
- LSM10 (LSM10, U7 small nuclear RNA associated)
- DKC1 (dyskerin pseudouridine synthase 1)
- HNRNPA2B1 (heterogeneous nuclear ribonucleoprotein A2/B1)
- ARIH1 (ariadne RBR E3 ubiquitin protein ligase 1)
- NHP2 (NHP2 ribonucleoprotein)
- SMNDC1 (survival motor neuron domain containing 1)
- ICE1 (interactor of little elongation complex ELL subunit 1)
- RDM1 (RAD52 motif containing 1)
- ZC3H8 (zinc finger CCCH-type containing 8)
- HMBOX1 (homeobox containing 1)
- COIL (coilin)
- PRPF4 (pre-mRNA splicing tri-snRNP complex factor PRPF4)
- FBL (fibrillarin rRNA 2'-O-methyltransferase)
- WRAP53 (WD repeat containing antisense to TP53)
- SRRM2 (serine/arginine repetitive matrix 2)
- PHAX (phosphorylated adaptor for RNA export)
- VRK1 (VRK serine/threonine kinase 1)
- SIRAL1 (SIR2 antiphage like 1)
- FRG1 (FSHD region gene 1)
- NPAT (nuclear protein, coactivator of histone transcription)
- ANKS1B (ankyrin repeat and sterile alpha motif domain containing 1B)
- SMN2 (survival of motor neuron 2, centromeric)
- PRPF31 (pre-mRNA processing factor 31)
- ISG20 (interferon stimulated exonuclease gene 20)

Exact source: GO:0015030
